Organism: Canis lupus familiaris
Source: Gene Ontology annotations
Aspect: cellular component
Evidence codes: IBA biological aspect of ancestor; IEA electronic annotation

Genes annotated directly (3):
- KNTC1 (kinetochore associated 1): part of, IBA; IEA
- ZW10 (zw10 kinetochore protein): part of, IBA; IEA
- ZWILCH (zwilch kinetochore protein): part of, IEA

GO term: RZZ complex
A kinetochore component required for both meiotic and mitotic spindle assembly checkpoints.
Identifier: GO:1990423
Synonyms: Rod-Zwilch-Zw10 complex
Parent terms: is a protein-containing complex; part of kinetochore
